Juvenile Paget disease ORPHA:2801
Homo sapiens, Enrichr library Orphanet Augmented 2021

Set type: genes associated with a disease
Resource: http://www.orphadata.org/

Genes (102):
- GPRC5A (G protein-coupled receptor class C group 5 member A)
- FAM114A1 (family with sequence similarity 114 member A1)
- A4GALT (alpha 1,4-galactosyltransferase (P1PK blood group))
- ADGRG6 (adhesion G protein-coupled receptor G6)
- TNFRSF11A (TNF receptor superfamily member 11a)
- EPHA2 (EPH receptor A2)
- ITGA3 (integrin subunit alpha 3)
- TMEM51 (transmembrane protein 51)
- GPR39 (G protein-coupled receptor 39)
- FBLIM1 (filamin binding LIM protein 1)
- CTTNBP2NL (CTTNBP2 N-terminal like)
- REP15 (RAB15 effector protein)
- S100A16 (S100 calcium binding protein A16)
- P4HA2 (prolyl 4-hydroxylase subunit alpha 2)
- SEPTIN10 (septin 10)
- WWTR1 (WW domain containing transcription regulator 1)
- GNG12 (G protein subunit gamma 12)
- ITGA2 (integrin subunit alpha 2)
- DOCK1 (dedicator of cytokinesis 1)
- ALDH1A3 (aldehyde dehydrogenase 1 family member A3)
- ARHGEF28 (Rho guanine nucleotide exchange factor 28)
- LAMA3 (laminin subunit alpha 3)
- MYO1B (myosin IB)
- EPAS1 (endothelial PAS domain protein 1)
- CAV1 (caveolin 1)
- ITGAV (integrin subunit alpha V)
- PTGR1 (prostaglandin reductase 1)
- PPARG (peroxisome proliferator activated receptor gamma)
- UGDH (UDP-glucose 6-dehydrogenase)
- LGMN (legumain)
- STEAP1 (STEAP family member 1)
- EGFR (epidermal growth factor receptor)
- EDN1 (endothelin 1)
- SDC4 (syndecan 4)
- EMP1 (epithelial membrane protein 1)
- CCN2 (cellular communication network factor 2)
- GATA6 (GATA binding protein 6)
- TM4SF1 (transmembrane 4 L six family member 1)
- BDKRB2 (bradykinin receptor B2)
- LAMB3 (laminin subunit beta 3)
- PLOD2 (procollagen-lysine,2-oxoglutarate 5-dioxygenase 2)
- FN1 (fibronectin 1)
- NRP1 (neuropilin 1)
- MMP1 (matrix metallopeptidase 1)
- LRIG3 (leucine rich repeats and immunoglobulin like domains 3)
- LIMA1 (LIM domain and actin binding 1)
- SNX7 (sorting nexin 7)
- MYOF (myoferlin)
- ATP8B1 (ATPase phospholipid transporting 8B1)
- SLC1A1 (solute carrier family 1 member 1)
- ARSJ (arylsulfatase family member J)
- TNFRSF11B (TNF receptor superfamily member 11b)
- CLDN1 (claudin 1)
- ANXA4 (annexin A4)
- TMEM54 (transmembrane protein 54)
- SRPX2 (sushi repeat containing protein X-linked 2)
- MALL (mal, T cell differentiation protein like)
- CD9 (CD9 molecule)
- BMP2 (bone morphogenetic protein 2)
- CRIM1 (cysteine rich transmembrane BMP regulator 1)
- CDCP1 (CUB domain containing protein 1)
- NQO1 (NAD(P)H quinone dehydrogenase 1)
- CD59 (CD59 molecule (CD59 blood group))
- SLC41A2 (solute carrier family 41 member 2)
- RAPH1 (Ras association (RalGDS/AF-6) and pleckstrin homology domains 1)
- CCN1 (cellular communication network factor 1)
- SH3D19 (SH3 domain containing 19)
- FRMD6 (FERM domain containing 6)
- FERMT1 (FERM domain containing kindlin 1)
- EXT1 (exostosin glycosyltransferase 1)
- STARD13 (StAR related lipid transfer domain containing 13)
- CCND1 (cyclin D1)
- PAPSS2 (3'-phosphoadenosine 5'-phosphosulfate synthase 2)
- RAB13 (RAB13, member RAS oncogene family)
- CD276 (CD276 molecule)
- OSMR (oncostatin M receptor)
- PARVA (parvin alpha)
- COL12A1 (collagen type XII alpha 1 chain)
- ADAM9 (ADAM metallopeptidase domain 9)
- SOWAHC (sosondowah ankyrin repeat domain family member C)
- SH2D4A (SH2 domain containing 4A)
- PERP (p53 apoptosis effector related to PMP22)
- HRH1 (histamine receptor H1)
- BCAR3 (BCAR3 adaptor protein, NSP family member)
- CFB (complement factor B)
- MET (MET proto-oncogene, receptor tyrosine kinase)
- MYO1C (myosin IC)
- EPS8 (EGFR pathway substrate 8, signaling adaptor)
- MYO1E (myosin IE)
- LMNA (lamin A/C)
- NTN4 (netrin 4)
- RND3 (Rho family GTPase 3)
- DSP (desmoplakin)
- LIF (LIF interleukin 6 family cytokine)
- PXDC1 (PX domain containing 1)
- PLS3 (plastin 3)
- ERRFI1 (ERBB receptor feedback inhibitor 1)
- SPATS2L (spermatogenesis associated serine rich 2 like)
- LAMC2 (laminin subunit gamma 2)
- UACA (uveal autoantigen with coiled-coil domains and ankyrin repeats)
- KITLG (KIT ligand)
- PPIC (peptidylprolyl isomerase C)
